# endoplasmic reticulum-Golgi intermediate compartment membrane (GO:0033116)

Organism: Mus musculus
Source: miEAA, GO Annotations indirect mature

microRNAs (36):
- mmu-miR-466n-5p
- mmu-miR-1198-5p
- mmu-miR-532-3p
- mmu-miR-16-5p
- mmu-miR-1187
- mmu-miR-5098
- mmu-miR-466e-5p
- mmu-miR-673-3p
- mmu-miR-129-2-3p
- mmu-miR-19b-3p
- mmu-miR-669o-3p
- mmu-miR-181a-5p
- mmu-miR-466m-5p
- mmu-miR-3086-3p
- mmu-miR-709
- mmu-miR-466k
- mmu-miR-3971
- mmu-miR-129-1-3p
- mmu-miR-466h-5p
- mmu-miR-511-3p
- mmu-miR-466l-5p
- mmu-miR-669a-3p
- mmu-miR-466i-5p
- mmu-miR-149-5p
- mmu-miR-466d-5p
- mmu-miR-3071-5p
- mmu-miR-466p-5p
- mmu-miR-466j
- mmu-miR-466a-5p
- mmu-miR-297a-5p
- mmu-miR-335-5p
- mmu-miR-758-3p
- mmu-miR-669m-5p
- mmu-miR-17-5p
- mmu-miR-19a-3p
- mmu-miR-669a-3-3p
